# PRKDC (protein kinase, DNA-activated, catalytic subunit)

Organism: Homo sapiens
Source: KEA3, PIPs library
Content: binding partners predicted by PIPs

Interacting proteins (41):
PSEN1, EIF2B5, MSH2, EIF2S2, LIG1, RFC3, FYN, SYK, HCK, CRKL, RCC1, GSK3A, RFC4, SGK2, RFC1, PARP1, RAN, PRKCE, EIF2S1, NCK1, BTK, RFC5, SMC1A, MAPK3, PPID,
MSH6, WRN, EIF2S3, GNA12, FEN1, HSP90AB1, GRIN2A, WASL, IKBKE, EIF2B1, WAS, RPA1, UNG, TYK2, TNPO1, MLH1
